GO term: negative regulation of oxidative phosphorylation
Species: Gallus gallus
Database: Gene Ontology annotations
Description: Any process that decreases the frequency, rate or extent of the chemical reactions and pathways resulting in the phosphorylation of ADP to ATP that accompanies the oxidation of a metabolite through the operation of the respiratory chain. Oxidation of compounds establishes a proton gradient across the membrane, providing the energy for ATP synthesis.
Identifier: GO:0090324
Parent terms: is a regulation of oxidative phosphorylation; is a negative regulation of cellular respiration
Regulates: negatively regulates oxidative phosphorylation
Aspect: biological process
Evidence codes: IEA electronic annotation

Genes annotated directly (3):
- PPIF (peptidylprolyl isomerase F): involved in, IEA
- MLXIPL (MLX interacting protein like): involved in, IEA
- ETFRF1 (electron transfer flavoprotein regulatory factor 1): involved in, IEA
